Relations of Homo sapiens ACAT1 in curated interaction databases, through Pathway Commons

ACAT1 interacts with AARS2 (BioGRID) [PMID 34079125]; ABCB7 (BioGRID) [PMID 26344197]; ABCE1 (BioGRID) [PMID 25659154]; ACAA1 (BioGRID) [PMID 31536960]; ACAA2 (BioGRID) [PMID 22939629, 26344197, 31536960]; ACAD9 (BioGRID) [PMID 32877691]; ACAT2 (IntAct/BioGRID) [PMID 26186194, 28514442]; ACE2 (BioGRID) [PMID 36057605]; ACO2 (BioGRID) [PMID 22939629]; AGR2 (BioGRID) [PMID 30575818]; AGXT (BioGRID) [PMID 21988832]; AHCY (IntAct) [PMID 28877994]; AIFM1 (BioGRID) [PMID 31536960]; AK2 (BioGRID) [PMID 31536960]; AK3 (BioGRID) [PMID 31536960]; AKR7A2 (BioGRID) [PMID 33961781]; ANG (IntAct) [PMID 28777577]; ARHGAP24 (IntAct/BioGRID) [PMID 32203420]; ARHGAP36 (BioGRID) [PMID 32203420]; ARHGAP44 (IntAct/BioGRID) [PMID 32203420]; ARHGEF16 (BioGRID) [PMID 32203420]; ATF1 (BioGRID) [PMID 26344197]; ATG16L1 (BioGRID) [PMID 30196744]; ATP1B1 (BioGRID) [PMID 26344197]; ATP1B3 (BioGRID) [PMID 26344197].
ACAT1 interacts with AUH (BioGRID) [PMID 32877691]; AURKAIP1 (IntAct/BioGRID) [PMID 29568061]; BAG1 (BioGRID) [PMID 34428256]; BIRC3 (BioGRID) [PMID 30948266]; BRD4 (BioGRID) [PMID 32416067]; C15orf48 (BioGRID) [PMID 31536960]; C1QBP (BioGRID) [PMID 32877691]; C8orf82 (BioGRID) [PMID 32877691]; CCDC90B (BioGRID) [PMID 32877691]; CCNF (BioGRID) [PMID 36114006]; CD274 (BioGRID) [PMID 32941674]; CDC37 (BioGRID) [PMID 16611982]; CFL1 (BioGRID) [PMID 31536960]; CFTR (IntAct) [PMID 36012204]; CIT (BioGRID) [PMID 31586073]; CLPP (BioGRID) [PMID 31056398, 32628020]; COPS5 (BioGRID) [PMID 21145461]; COX17 (BioGRID) [PMID 31536960]; COX8A (BioGRID) [PMID 34079125]; CRIP1 (BioGRID) [PMID 26344197]; CRYZ (BioGRID) [PMID 32877691]; CS (BioGRID) [PMID 32877691, 34079125]; CSE1L (BioGRID) [PMID 22939629]; CTTN (IntAct) [PMID 28877994]; CUL1 (BioGRID) [PMID 21145461].
ACAT1 interacts with CUL3 (BioGRID) [PMID 21145461]; CUL7 (BioGRID) [PMID 24711643]; CYCS (BioGRID) [PMID 26344197]; CYLD (BioGRID) [PMID 27591049]; DDB1 (BioGRID) [PMID 26344197]; DDRGK1 (BioGRID) [PMID 32807901]; DLD (BioGRID) [PMID 26344197]; DLST (IntAct/BioGRID) [PMID 29128334]; DOCK8 (IntAct/BioGRID) [PMID 32203420]; DUS3L (BioGRID) [PMID 26344197]; DYRK1A (BioGRID) [PMID 30773093]; EEF1A1 (BioGRID) [PMID 26344197]; EIF1B (IntAct/BioGRID) [PMID 17353931]; ERCC1 (BioGRID) [PMID 26344197]; ERCC2 (BioGRID) [PMID 26344197]; ESR2 (BioGRID) [PMID 29509190]; EWSR1 (BioGRID) [PMID 26344197]; EXD2 (BioGRID) [PMID 32877691]; FASTKD2 (BioGRID) [PMID 32877691]; FASTKD3 (IntAct) [PMID 20869947]; FASTKD5 (BioGRID) [PMID 32877691]; FBXO6 (BioGRID) [PMID 22268729]; FBXW7 (BioGRID) [PMID 33658012]; FGD5 (BioGRID) [PMID 33762435]; FLOT1 (BioGRID) [PMID 22939629].
ACAT1 interacts with FOXM1 (BioGRID) [PMID 22939629]; FUS (BioGRID) [PMID 26344197]; GABARAPL2 (IntAct) [PMID 20562859]; GATD3 (BioGRID) [PMID 32877691]; GCN1 (BioGRID) [PMID 22939629]; GFM1 (BioGRID) [PMID 32877691]; GH1 (IntAct) [PMID 17353931]; GLDC (BioGRID) [PMID 34244482]; GRSF1 (BioGRID) [PMID 29395067]; HDAC5 (BioGRID) [PMID 21081666]; HEATR3 (BioGRID) [PMID 35271311]; HINT2 (BioGRID) [PMID 32877691]; HLA-B (IntAct) [PMID 17353931]; HLA-C (IntAct) [PMID 17353931]; HSD17B10 (IntAct/BioGRID) [PMID 29128334]; HSPA8 (BioGRID) [PMID 25864199]; HSPB1 (BioGRID) [PMID 35831314]; HSPD1 (IntAct/BioGRID) [PMID 29568061]; HSPE1 (BioGRID) [PMID 31536960]; IDH2 (BioGRID) [PMID 31536960]; ILVBL (BioGRID) [PMID 26344197]; ITGA4 (BioGRID) [PMID 22623428]; KIF14 (BioGRID) [PMID 31586073]; LGALS9 (BioGRID) [PMID 31995728]; LMTK3 (IntAct/BioGRID) [PMID 35384245].
ACAT1 interacts with LONP1 (BioGRID) [PMID 32877691]; LRPPRC (BioGRID) [PMID 32877691]; LRRK2 (IntAct) [PMID 31046837]; MAP3K7 (IntAct/BioGRID) [PMID 32707033]; MAPT (IntAct) [PMID 35063084]; MARS1 (BioGRID) [PMID 22939629]; MCC (IntAct) [PMID 17353931]; MCUB (BioGRID) [PMID 32877691]; MCUR1 (BioGRID) [PMID 32877691]; MDH2 (BioGRID) [PMID 31536960, 32877691]; MEPCE (BioGRID) [PMID 29845934]; METTL15 (BioGRID) [PMID 32877691]; METTL17 (BioGRID) [PMID 32877691]; METTL3 (IntAct/BioGRID) [PMID 29507755]; MGST3 (IntAct) [PMID 29568061]; MKRN2 (BioGRID) [PMID 32460013]; MPG (IntAct) [PMID 17353931]; MRM1 (BioGRID) [PMID 29568061]; MRPL11 (BioGRID) [PMID 32877691]; MRPL58 (BioGRID) [PMID 32877691]; MRPS12 (BioGRID) [PMID 32877691]; MRPS26 (BioGRID) [PMID 32877691]; MRRF (BioGRID) [PMID 32877691]; MTG2 (BioGRID) [PMID 32877691]; MTIF2 (BioGRID) [PMID 32877691].
ACAT1 interacts with MTIF3 (BioGRID) [PMID 32877691]; MTNAP1 (BioGRID) [PMID 32877691]; MTRES1 (BioGRID) [PMID 32877691]; MTRF1 (BioGRID) [PMID 32877691]; MTRF1L (BioGRID) [PMID 32877691]; MTRFR (BioGRID) [PMID 32877691]; MYC (BioGRID) [PMID 29467282, 36424410, 36708875]; MYLK (IntAct/BioGRID) [PMID 32707033]; NAPA (IntAct) [PMID 28877994]; NAPG (IntAct) [PMID 28877994]; NBR1 (BioGRID) [PMID 33545068]; NIT2 (BioGRID) [PMID 31536960]; NR2C2 (BioGRID) [PMID 30463901]; NTRK1 (BioGRID) [PMID 25921289]; NUP35 (BioGRID) [PMID 32344865]; OTC (BioGRID) [PMID 32877691]; OTUB1 (IntAct) [PMID 26752685]; PAFAH1B1 (BioGRID) [PMID 37689310]; PAK4 (IntAct) [PMID 29100370]; PDHA1 (IntAct/BioGRID) [PMID 24486017, 29128334, 34079125]; PDK1 (IntAct/BioGRID) [PMID 29568061]; PDP1 (BioGRID) [PMID 24486017]; PDSS2 (BioGRID) [PMID 33961781]; PEX7 (BioGRID) [PMID 22057399]; PHGDH (IntAct) [PMID 28877994].
ACAT1 interacts with PKM (BioGRID) [PMID 31536960]; PLEKHA4 (BioGRID) [PMID 31091453]; PLEKHA7 (IntAct) [PMID 28877994]; PMPCA (BioGRID) [PMID 32877691]; PMPCB (BioGRID) [PMID 32877691]; PRDX1 (BioGRID) [PMID 31536960]; PRDX5 (BioGRID) [PMID 31536960]; PRKCZ (IntAct/BioGRID) [PMID 32707033]; PRKN (BioGRID) [PMID 35256949, 35509820]; PSMB10 (BioGRID) [PMID 35271311]; PTBP1 (BioGRID) [PMID 26344197]; PTEN (BioGRID) [PMID 32249768]; PTK2B (IntAct/BioGRID) [PMID 32707033]; PTPRF (BioGRID) [PMID 25458010]; RAB7A (BioGRID) [PMID 31536960]; RAD21 (BioGRID) [PMID 22145905]; RBM39 (BioGRID) [PMID 28302793]; RCC1L (BioGRID) [PMID 32877691]; RECQL4 (BioGRID) [PMID 29229926]; RHOA (IntAct) [PMID 34591642]; RHOB (BioGRID) [PMID 31871319]; RHOG (BioGRID) [PMID 31871319]; RPN1 (IntAct) [PMID 28877994]; RPRD1B (IntAct) [PMID 28877994]; RPSA (IntAct) [PMID 28877994].
ACAT1 interacts with RPUSD3 (BioGRID) [PMID 32877691]; RPUSD4 (BioGRID) [PMID 32877691]; RRBP1 (IntAct) [PMID 28877994]; RSPRY1 (IntAct) [PMID 28877994]; SAFB (IntAct/BioGRID) [PMID 22939629, 28877994]; SDC4 (IntAct) [PMID 28877994]; SDHA (BioGRID) [PMID 22939629]; SDHB (BioGRID) [PMID 22939629]; SEC13 (IntAct) [PMID 28877994]; SEC23A (IntAct) [PMID 28877994]; SEC23B (IntAct) [PMID 28877994]; SEC24C (IntAct) [PMID 28877994]; SEH1L (IntAct) [PMID 28877994]; SEMA7A (IntAct) [PMID 28877994]; SEPHS1 (IntAct) [PMID 28877994]; SEPTIN2 (IntAct) [PMID 28877994]; SEPTIN7 (IntAct) [PMID 28877994]; SERPINH1 (IntAct) [PMID 28877994]; SET (IntAct) [PMID 28877994]; SETD1A (IntAct) [PMID 28877994]; SF1 (IntAct) [PMID 28877994]; SFPQ (IntAct/BioGRID) [PMID 26344197, 28877994]; SFXN1 (BioGRID) [PMID 26344197]; SFXN3 (BioGRID) [PMID 26344197]; SGF29 (IntAct) [PMID 28877994].
ACAT1 interacts with SGTA (IntAct) [PMID 28877994]; SH2D3C (IntAct/BioGRID) [PMID 31980649]; SH3GL1 (IntAct) [PMID 28877994]; SH3KBP1 (IntAct) [PMID 28877994]; SHKBP1 (IntAct) [PMID 28877994]; SIGMAR1 (BioGRID) [PMID 26344197]; SIPA1L3 (IntAct) [PMID 28877994]; SIRT4 (IntAct) [PMID 25525879]; SIRT7 (BioGRID) [PMID 22586326]; SLBP (IntAct) [PMID 28877994]; SLIRP (BioGRID) [PMID 32877691]; SMN1 (IntAct) [PMID 28877994]; SMN2 (IntAct) [PMID 28877994]; SMTN (IntAct) [PMID 28877994]; SNRNP70 (IntAct) [PMID 28877994]; SNW1 (IntAct) [PMID 28877994]; SNX9 (IntAct) [PMID 28877994]; SOD1 (IntAct/BioGRID) [PMID 29128334]; SORBS1 (IntAct) [PMID 28877994]; SORBS2 (IntAct) [PMID 28877994]; SOX2 (BioGRID) [PMID 34732716]; SPINT1 (IntAct) [PMID 28877994]; SPTAN1 (IntAct) [PMID 28877994]; SPTBN1 (IntAct) [PMID 28877994]; SQSTM1 (IntAct) [PMID 28877994].
ACAT1 interacts with SRC (IntAct) [PMID 28877994]; SRRM2 (IntAct) [PMID 28877994]; SRRT (IntAct) [PMID 28877994]; SSBP1 (BioGRID) [PMID 22939629, 32877691]; SSR1 (IntAct) [PMID 28877994]; STAU1 (BioGRID) [PMID 36232890]; STOML2 (IntAct) [PMID 28877994]; STON2 (IntAct) [PMID 28877994]; STUB1 (BioGRID) [PMID 29511337]; TACO1 (BioGRID) [PMID 32877691]; TAX1BP1 (BioGRID) [PMID 33545068]; TBRG4 (BioGRID) [PMID 32877691]; TENT5C (BioGRID) [PMID 32963011]; TFAM (BioGRID) [PMID 32877691]; TIMM44 (BioGRID) [PMID 22939629]; TMEM65 (BioGRID) [PMID 22939629]; TMEM70 (BioGRID) [PMID 32877691]; TNIK (IntAct) [PMID 17353931]; TNIP2 (BioGRID) [PMID 27609421]; TOMM7 (BioGRID) [PMID 22939629]; TOPBP1 (BioGRID) [PMID 22939629]; TRAP1 (BioGRID) [PMID 34079125]; TRIM67 (BioGRID) [PMID 36215168]; TRMT61B (IntAct/BioGRID) [PMID 29568061]; TRUB2 (BioGRID) [PMID 32877691].
ACAT1 interacts with TSFM (BioGRID) [PMID 32877691]; TTF2 (BioGRID) [PMID 22939629]; TUBB (BioGRID) [PMID 34079125]; TUBB1 (BioGRID) [PMID 22939629]; TUFM (BioGRID) [PMID 32877691]; UBAP2L (BioGRID) [PMID 22939629]; UBE2A (BioGRID) [PMID 28031328]; UBE2M (BioGRID) [PMID 28581483]; UBL4A (BioGRID) [PMID 22939629]; UFL1 (BioGRID) [PMID 32807901]; UGT3A2 (BioGRID) [PMID 26344197]; UNK (BioGRID) [PMID 25737280]; UQCRB (BioGRID) [PMID 22939629]; UQCRFS1 (BioGRID) [PMID 26344197]; UQCRFS1P1 (BioGRID) [PMID 22939629]; UQCRQ (BioGRID) [PMID 26344197]; VCAM1 (IntAct/BioGRID) [PMID 19738201, 22623428]; VCP (BioGRID) [PMID 35562734]; VIM (BioGRID) [PMID 33961781]; VIRMA (BioGRID) [PMID 29507755]; VWA8 (BioGRID) [PMID 32877691]; WDR5 (BioGRID) [PMID 33022573]; ZRANB1 (BioGRID) [PMID 35944360].